Phenotype: neural tube closure
Species: Danio rerio
Database: ZFIN single-gene phenotypes, by affected structure or process
Description: The last step in the formation of the neural tube, where the paired neural folds are brought together and fuse at the dorsal midline.
Identifier: GO:0001843
Parent terms: is a tube closure; part of primary neural tube formation
Aspect: biological process

Genes whose perturbation gives this phenotype (6):
- ccdc85b (coiled-coil domain containing 85B): (arrested) WT + MO1-ccdc85b ZDB-PUB-140712-15
- col15a1b (collagen, type XV, alpha 1b): (arrested) TL + MO1-col15a1b ZDB-PUB-100621-18
- map1b (microtubule-associated protein 1B): (delayed) AB + MO2-map1b ZDB-PUB-160120-3; (delayed) AB + MO1-map1b ZDB-PUB-160120-3
- nedd1 (NEDD1 gamma-tubulin ring complex targeting factor): (disrupted) WT + MO1-nedd1 + MO2-nedd1 ZDB-PUB-100223-12
- pnpo (pyridoxamine 5'-phosphate oxidase): (arrested) AB + MO1-pnpo ZDB-PUB-191017-6
- tdgf1 (teratocarcinoma-derived growth factor 1): (decreased occurrence) tdgf1<m134/m134> ZDB-PUB-150916-14
